Organism: Mus musculus
Source: miEAA, GO Annotations indirect mature

microRNAs (40):
mmu-miR-495-3p, mmu-miR-193b-3p, mmu-miR-3076-3p, mmu-miR-17-5p, mmu-miR-339-5p, mmu-miR-344b-3p, mmu-miR-5101, mmu-miR-136-5p, mmu-miR-466m-3p, mmu-miR-190a-5p, mmu-miR-696, mmu-miR-882, mmu-miR-3065-5p, mmu-miR-466o-3p, mmu-miR-297a-5p, mmu-miR-465a-5p, mmu-miR-149-5p, mmu-miR-292a-5p, mmu-miR-185-5p, mmu-miR-290a-5p, mmu-miR-712-5p, mmu-miR-1192, mmu-miR-145a-5p, mmu-miR-324-3p, mmu-miR-337-3p,
mmu-miR-221-3p, mmu-miR-465c-5p, mmu-miR-466f-3p, mmu-miR-222-3p, mmu-miR-146a-5p, mmu-let-7b-5p, mmu-miR-3473a, mmu-miR-541-5p, mmu-miR-106b-5p, mmu-miR-301b-3p, mmu-miR-181a-5p, mmu-miR-465b-5p, mmu-miR-150-5p, mmu-miR-363-5p, mmu-miR-7b-5p

microRNA set: cellular response to thyroid hormone stimulus (GO:0097067)
